endonucleolytic cleavage to generate mature 3'-end of SSU-rRNA from (SSU-rRNA, 5.8S rRNA, LSU-rRNA)
Macaca mulatta, Gene Ontology annotations

Endonucleolytic cleavage at the 3'-end of the SSU-rRNA from an originally tricistronic rRNA transcript that contained the Small Subunit (SSU) rRNA, the 5.8S rRNA, and the Large Subunit (LSU) rRNA in that order from 5' to 3' along the primary transcript, to produce the mature end of the SSU-rRNA.

Identifier: GO:0000461
Parent terms: is a endonucleolytic cleavage of tricistronic rRNA transcript (SSU-rRNA, 5.8S rRNA, LSU-rRNA); is a rRNA 3'-end processing; part of maturation of SSU-rRNA from tricistronic rRNA transcript (SSU-rRNA, 5.8S rRNA, LSU-rRNA)
Aspect: biological process
Evidence codes: IBA biological aspect of ancestor

Genes annotated directly (1):
- RPS21 (ribosomal protein S21): involved in, IBA
